abnormal tendon morphology
Mus musculus (genes given as human orthologs), Harmonizome dataset MPO Gene-Phenotype Associations

An abnormality of the structure or form of the tendons, also often called sinews. (Human Phenotype Ontology, HP_0100261)

Link: http://www.informatics.jax.org/searches/Phat.cgi?id=MP:0005503
Set type: phenotype
Association: gene-phenotype associations from phenotyping studies of knockout mice
Measurement: association by various assays depending on phenotype

Genes (24):
ANKH, ATP7A, BGN, BMAL1, COL14A1, COL1A2, COL6A3, COMP, DCN, ENPP1, FBN1, FMOD, GATA4, KIF7, LUM, MKX, PAX9, PCOLCE, PHEX, PTCH1, SCX, SLIT3, THBS2, TNMD
